GO term: ubiquinone binding
Species: Aspergillus nidulans FGSC A4
Database: Gene Ontology annotations
Description: Binding to ubiquinone, a quinone derivative with a tail of isoprene units.
Identifier: GO:0048039
Synonyms: coenzyme Q binding
Parent terms: is a quinone binding
Aspect: molecular function
Evidence codes: IBA biological aspect of ancestor; IEA electronic annotation

Genes annotated directly (3):
- ANIA_10642 (ubiquinone-binding COQ10-like protein): enables, IEA
- ANIA_00896 (CybS family protein): enables, IBA
- ANID_20008 (NADH-ubiquinone oxidoreductase subunit 4): enables, IBA
